# increased biotin import

Organism: Schizosaccharomyces pombe
Source: PomBase single-locus phenotype annotations

A cellular process phenotype observed in the vegetative growth phase of the life cycle in which the import of biotin into the cell occurs to a greater extent than normal.

Genes whose perturbation gives this phenotype (1):
- vht1 (plasma membrane vitamin H transmembrane transporter Vht1): vht1+ (wild_type, Overexpression, Substance quantification) PMID:12557275

Identifier: FYPO:0001745
Synonyms: increased biotin import across plasma membrane; increased biotin import during vegetative growth; increased biotin import into cell; increased biotin uptake
Parent terms: is a abnormal biotin import
